GO term: positive regulation of mesenchymal cell proliferation
Species: Canis lupus familiaris
Database: Gene Ontology annotations
Description: The process of activating or increasing the rate or extent of mesenchymal cell proliferation. Mesenchymal cells are loosely organized embryonic cells.
Identifier: GO:0002053
Synonyms: up regulation of mesenchymal cell proliferation; up-regulation of mesenchymal cell proliferation; upregulation of mesenchymal cell proliferation
Parent terms: is a positive regulation of cell population proliferation; is a regulation of mesenchymal cell proliferation
Regulates: positively regulates mesenchymal cell proliferation
Aspect: biological process
Evidence codes: IEA electronic annotation; ISS sequence or structural similarity

Genes annotated directly (4):
- CHRD (chordin): involved in, IEA
- LRP5 (LDL receptor related protein 5): involved in, IEA
- SOX9 (SRY-box transcription factor 9): involved in, ISS
- TGFBR2 (transforming growth factor beta receptor 2): involved in, IEA
